GO term: ITP catabolic process
Species: Mus musculus
Database: Gene Ontology annotations
Description: The chemical reactions and pathways resulting in the breakdown of ITP, inosine (5'-)triphosphate.
Identifier: GO:0006193
Synonyms: ITP breakdown; ITP catabolism; ITP degradation; ITP hydrolysis
Parent terms: is a nucleoside triphosphate catabolic process; is a purine ribonucleotide catabolic process; is a purine ribonucleoside triphosphate catabolic process; is a ITP metabolic process
Aspect: biological process
Evidence codes: IMP mutant phenotype

Genes annotated directly (1):
- Itpa (inosine triphosphatase (nucleoside triphosphate pyrophosphatase)): acts upstream of or within, IMP (occurs in fibroblast) PMID:20081199
